Organism: Homo sapiens
Source: DSigDB
Evidence: ChEMBL activity

Targets (1):
- CYP2D6 (cytochrome P450 family 2 subfamily D member 6 (gene/pseudogene)): AC50 5011.87 nM; Potency 5011.9 nM

Compound: bucladesine
